Organism: Mus musculus
Source: Gene Ontology annotations
Aspect: molecular function
Evidence codes: ISS sequence or structural similarity

Shown not to apply (1):
- Lacc1 (laccase domain containing 1): enables, ISS

GO term: oxidoreductase activity, acting on diphenols and related substances as donors, oxygen as acceptor
Catalysis of an oxidation-reduction (redox) reaction in which a diphenol, or related compound, acts as a hydrogen or electron donor and reduces oxygen.
Identifier: GO:0016682
Parent terms: is a oxidoreductase activity, acting on diphenols and related substances as donors
